Organism: Caenorhabditis elegans
Source: WormEnrichr library GO Biological Process GeneRIF
Set type: genes linked to the term through PubMed papers that mention both

Genes (24):
aipr-1, atf-7, calu-1, casy-1, cha-1, cho-1, dat-1, erg-28, gar-3, lgc-55, mgl-2, mod-5, phb-1, pkc-2, pmk-3, slo-1, slo-2, swip-10, tom-1, trt-1, unc-13, unc-17, unc-18, unc-3

Set: neurotransmitter transport (GO:0006836)
